Organism: Escherichia coli K-12
Source: Gene Ontology annotations
Aspect: molecular function
Evidence codes: IDA direct assay

Genes annotated directly (1):
- xylE: enables, IDA PMID:23075985; IDA PMID:6995439

GO term: D-xylose:proton symporter activity
Enables the transfer of a solute or solutes from one side of a membrane to the other according to the reaction: D-xylose(out) + H+(out) = D-xylose(in) + H+(in).
Identifier: GO:0015519
Synonyms: D-xylose:hydrogen symporter activity
Parent terms: is a carbohydrate:proton symporter activity; is a D-xylose transmembrane transporter activity
